epithelial cell
Drosophila melanogaster, Alliance of Genome Resources curated wild-type expression

Cell that has as its part a cytoskeleton that allows for tight cell to cell contact and which has apical-basal cell polarity.

Identifier: FBbt:00000124
Parent terms: is a somatic cell; part of epithelium
Child terms with annotated genes: tracheocyte (23); enteroendocrine cell (69); enterocyte (107); epidermal cell (100); adult enteroendocrine precursor cell (3); adult epithelial cell (481); larval epithelial cell (140)
Further genes annotated only to more specific terms: 657

Genes expressed here (59):
- kis (kismet): (embryonic stage, RNA in situ) PMID:17923096
- dlt (discs lost): (embryonic stage, northern) PMID:10102271
- cathD (cathepsin D): (embryonic stage, RNA in situ) PMID:17923096
- Taf4 (TBP-associated factor 4): (embryonic stage 4, RNA in situ) PMID:17923096
- cno (canoe): (embryonic stage 3, RNA in situ) PMID:17923096
- Ste12DOR (Stellate 12D orphon): (embryonic stage 3, RNA in situ) PMID:17923096; (embryonic cycle 4, RNA in situ) PMID:17923096; 10 more
- kst (karst): (adult stage, immunohistochemistry) PMID:16856177
- Abl (Abl tyrosine kinase): (gastrula stage, immunohistochemistry) PMID:11756472; (late embryonic stage, immunohistochemistry) PMID:11756472
- hry (hairy): (embryonic stage, RNA in situ) PMID:17923096
- Fas3 (Fasciclin 3): (embryonic stage 13, immunohistochemistry) PMID:11493541
- run (runt): (embryonic stage, RNA in situ) PMID:17923096; (embryonic stage 4, RNA in situ) PMID:17923096
- CG42232 (uncharacterized protein): (embryonic stage, RNA in situ) PMID:17923096
- CycB (Cyclin B): (embryonic cycle 6, RNA in situ) PMID:17923096; (embryonic cycle 5, RNA in situ) PMID:17923096; 10 more
- Cyt-b5 (Cytochrome b5): (embryonic stage 4, RNA in situ) PMID:17923096
- Apc2 (Adenomatous polyposis coli 2): (embryonic stage, immunohistochemistry) PMID:10491393
- Gli (Gliotactin): (dorsal closure stage, immunohistochemistry) PMID:12782681; (embryonic stage 17, immunohistochemistry) PMID:12782681; 6 more
- stwl (stonewall): (embryonic stage 4, RNA in situ) PMID:17923096
- Nin (Ninein): (embryonic stage 5, RNA in situ) PMID:17923096; (embryonic stage 1, RNA in situ) PMID:17923096; 10 more
- prd (paired): (embryonic stage, RNA in situ) PMID:17923096
- rib (ribbon): (embryonic stage 4, RNA in situ) PMID:17923096
- ush (u-shaped): (embryonic stage, RNA in situ) PMID:17923096
- dimm (dimmed): (third instar larval stage, in situ reporter) PMID:12642483
- Btk (Bruton tyrosine kinase): (embryonic stage, RNA in situ) PMID:17923096
- scb (scab): (embryonic stage, RNA in situ) PMID:17923096
- lola (longitudinals lacking): (embryonic stage, protein expression) PMID:8050351; (embryonic stage, immunohistochemistry) PMID:8050351
- alphaTub84B (alpha-Tubulin at 84B): (wandering third instar larval stage, in situ reporter) PMID:19778508; (early third instar larval stage, in situ reporter) PMID:19778508; 1 more
- Gp150 (Gp150): (embryonic stage, RNA in situ) PMID:17923096
- sog (short gastrulation): (embryonic stage, RNA in situ) PMID:17923096
- nullo (nullo): (embryonic stage 4, RNA in situ) PMID:17923096
- l(1)G0289 (lethal (1) G0289): (embryonic stage, RNA in situ) PMID:17923096
- pins (partner of inscuteable): (embryonic stage 1, RNA in situ) PMID:17923096; (embryonic cycle 5, RNA in situ) PMID:17923096; 10 more
- Amph (Amphiphysin): (third instar larval stage, immunohistochemistry) PMID:11733051
- htl (heartless): (embryonic stage, RNA in situ) PMID:17923096
- aPKC (atypical protein kinase C): (embryonic stage 13, immunohistochemistry) PMID:10995441; (embryonic stage 14, immunohistochemistry) PMID:10995441; 2 more
- Girdin (girdin): (embryonic stage, immunohistochemistry) PMID:25968313
- wech (wech): (embryonic stage 7, immunohistochemistry); (embryonic stage 9, immunohistochemistry); 7 more
- baz (bazooka): (embryonic stage, RNA in situ) PMID:9889099; (embryonic stage, immunohistochemistry) PMID:9889099
- fra (frazzled): (embryonic stage, RNA in situ) PMID:17923096
- bib (big brain): (embryonic stage, RNA in situ) PMID:17923096
- odd (odd skipped): (embryonic stage 4, RNA in situ) PMID:17923096; (embryonic stage, RNA in situ) PMID:17923096
- kuk (kugelkern): (embryonic cycle 9, RNA in situ) PMID:17923096; (embryonic cycle 4, RNA in situ) PMID:17923096; 12 more
- Ptr (Patched-related): (embryonic stage, RNA in situ) PMID:17923096
- corn (cornetto): (embryonic stage 9, immunohistochemistry) PMID:11707517; (embryonic stage 12, immunohistochemistry) PMID:11707517; 2 more
- Plp (Pericentrin-like protein): (embryonic stage 4, RNA in situ) PMID:17923096; (embryonic stage 3, RNA in situ) PMID:17923096; 10 more
- dlg1 (discs large 1): (embryonic stage 5, RNA in situ) PMID:17923096
- Patj (patj): (embryonic stage 6, RNA in situ) PMID:17923096
- scra (scraps): (embryonic stage 4, immunohistochemistry) PMID:17923096; (embryonic stage 4, RNA in situ) PMID:17923096; 1 more
- hrg (hiiragi): (embryonic stage 5, RNA in situ) PMID:17923096; (embryonic stage 3, RNA in situ) PMID:17923096; 10 more
- verm (vermiform): (embryonic stage, RNA in situ) PMID:17923096
- Cen (Centrocortin): (embryonic stage, RNA in situ) PMID:17923096
- mira (miranda): (embryonic stage 5, RNA in situ) PMID:17923096
- smo (smoothened): (embryonic stage, RNA in situ) PMID:17923096
- sca (scabrous): (first instar larval stage, in situ reporter) PMID:8893021; (embryonic stage, in situ reporter) PMID:8893021
- crb (crumbs): (embryonic stage 5, RNA in situ) PMID:17923096; (embryonic stage, immunohistochemistry) PMID:2344615; 1 more
- IA-2 (IA-2 protein tyrosine phosphatase): (embryonic stage, RNA in situ) PMID:17923096
- sqh (spaghetti squash): (embryonic stage 12, immunohistochemistry) PMID:20920606
- Egfr (Epidermal growth factor receptor): (embryonic stage 7, immunohistochemistry) PMID:2226203; (embryonic stage, immunohistochemistry) PMID:12163402
- shg (shotgun): (embryonic stage, RNA in situ) PMID:8598295
- Ama (Amalgam): (embryonic stage, RNA in situ) PMID:17923096
